FAD biosynthetic process
Dictyostelium discoideum, Gene Ontology annotations

The chemical reactions and pathways resulting in the formation of FAD, the oxidized form of flavin-adenine dinucleotide.

Identifier: GO:0006747
Synonyms: FAD anabolism; FAD biosynthesis; FAD formation; FAD synthesis; oxidized flavin adenine dinucleotide biosynthesis; oxidized flavin adenine dinucleotide biosynthetic process
Parent terms: is a FAD metabolic process; is a flavin adenine dinucleotide biosynthetic process
Aspect: biological process
Evidence codes: IBA biological aspect of ancestor

Genes annotated directly (1):
- DDB_G0282955 (hypothetical protein): involved in, IBA
